Organism: Homo sapiens
Source: miEAA, GO Annotations indirect mature

microRNAs (19):
- hsa-let-7b-5p
- hsa-miR-122-5p
- hsa-miR-1267
- hsa-miR-143-5p
- hsa-miR-183-5p
- hsa-miR-26b-5p
- hsa-miR-3135b
- hsa-miR-3652
- hsa-miR-367-5p
- hsa-miR-4423-5p
- hsa-miR-4430
- hsa-miR-504-3p
- hsa-miR-5693
- hsa-miR-5698
- hsa-miR-6499-3p
- hsa-miR-6501-5p
- hsa-miR-744-3p
- hsa-miR-8057
- hsa-miR-891a-3p

microRNA set: positive regulation of protein import (GO:1904591)
